# regulation of semaphorin-plexin signaling pathway

Organism: Homo sapiens
Source: Gene Ontology annotations
Aspect: biological process
Evidence codes: IEA electronic annotation; ISS sequence or structural similarity

Any process that modulates the frequency, rate or extent of semaphorin-plexin signaling pathway.

Genes annotated directly (2):
- NCAM1 (neural cell adhesion molecule 1): involved in, ISS (occurs in floor plate spinal cord region)
- GDNF (glial cell derived neurotrophic factor): involved in, ISS (occurs in floor plate spinal cord region); IEA

Further genes annotated to more specific terms (1):
HAND2

Identifier: GO:2001260
Synonyms: regulation of semaphorin-plexin signalling pathway
Parent terms: is a regulation of signal transduction
Regulates: regulates semaphorin-plexin signaling pathway
Child terms with annotated genes: positive regulation of semaphorin-plexin signaling pathway (1)
